Organism: Homo sapiens
Source: Human Phenotype Ontology gene annotations

Genes with this phenotype in their diseases (1):
- ATP2A2 (ATPase sarcoplasmic/endoplasmic reticulum Ca2+ transporting 2): Darier disease (ORPHA:218, frequent); Darier disease (OMIM:124200)

Phenotype: Longitudinal erythronychia
A longitudinal red band extending from the proximal nail fold or lunula to the distal nail plate.
Identifier: HP:6001074
Parent terms: is a Abnormal nail morphology
